# PMC3930576-pgen.1004173.s004.xls-1 CNS Up 2 CANCER Down-1169 Genes

Organism: Homo sapiens
Source: Enrichr library Rummagene signatures
Set type: gene sets mined from supplementary tables of open-access papers
Resource: https://rummagene.com/

Labelled up (1161):
PLXND1, TFEB, ATP1A2, IL1R1, ATXN7, ADGB, TCN2, SOX13, NT5C2, PECR, INPP5D, CTSH, SULT1A1, RRAD, IRF2, TRIP10, MTUS1, PDE4C, PDE5A, TNS1, CTNNAL1, ITSN2, NRIP2, LTBP1, GYS2,
PIM1, VSIG10, CSRP1, KIR3DL1, PGPEP1, SOX17, RBM38, FABP2, NFATC4, MYO15B, LRIG1, BEST1, ITGA5, SMAD7, NFATC1, CCDC69, KCNJ5, NRG2, LYVE1, LCAT, OASL, ZAP70, FERMT2, SPN, CLN8,
CPQ, GNA11, P2RX7, CDC42EP3, TNFRSF14, AKR1C1, KIR2DL2, IL17RA, KAT2B, LAMA5, GAL3ST4, SORBS3, SMC1A, AOAH, IL16, PPIG, RARRES2, LAMB2, SELL, SLCO3A1, GRK5, MKNK2, CD101, PIK3CG, PITPNM3,
SEMA3G, AKR1C4, IL15, RGCC, CEACAM7, HSPA1L, VPS13D, ARHGAP44, ADCY6, GZMB, JMJD6, EFEMP2, USP36, IL6R, MYOM1, ZNF32, TNS2, GBP2, MT1X, KDSR, GSTM2, PREX2, MT2A, PTCH1, SCARA3,
DRAM1, PMP22, TNFSF14, APOBEC3H, TMED5, FGFR3, RPS6KA1, NR1H2, SSPN, AHNAK, IL2RB, AKR1C2, FGFR2, IL3RA, ACTN4, RNF122, HSD17B14, FAM107A, RIN2, UBE2D3, LPAR1, PNMT, RBL2, ZNF665, PIP,
CD160, VEGFC, CSPG4, PRDX6, FRMD4B, FOLR2, MAPK11, CD52, HLA-DMB, CIC, RIN3, CP, LY75-CD302, PTH1R, ZNF347, STON1, PIK3R5, TCAP, LILRB5, NR2F2, APOL1, CASZ1, HK3, GEM, UBN1,
FGA, P2RY14, KIR3DS1, COL5A3, HIC2, SMAD6, ITPKC, CASP7, SIGLEC6, C1QB, FOXF1, SON, MXD4, SLC5A7, LHB, NXPE3, ACSS3, GSDMD, CLDN5, KIR2DS3, SFPQ, PRPH, CD3D, PSG9, CCND3,
TSPAN4, HEPH, MAL, CASP9, FCGRT, KRCC1, CGB5, NOVA2, AMT, KCNJ16, ZFHX2, NEK7, CD14, PGAM2, FLI1, SMC5, LY75, DDX24, DMBT1, SLC47A1, EVI2B, DDB2, SOX5, EPAS1, CGB7,
UIMC1, ZDHHC14, RELN, BCAR3, FOSL2, GSN, ADD3, ZBTB20, FCGBP, CCL5, POU2F2, IL4R, PPM1D, SLC2A5, PALLD, STAG3, WASF2, TNFRSF1B, RASSF4, KAT6B, PLAAT3, CRTAC1, RYR3, PLCE1, KIR2DS2,
CAV2, PHEX, SELPLG, ABCB1, APOL3, INPP5B, CXCR1, PRF1, SRGN, LGALS3, PCTP, OSBPL1A, CLK1, KIFC3, ITGA10, VAT1, TFPI, YBX3, GJA1, SLC6A13, PRRG4, THBD, ADGRA2, GNAI2, KIR2DL3,
DAPK2, DUSP8, SPTAN1, PDLIM1, CFLAR, CRISPLD2, CSPP1, LAPTM4A, WBP1L, SPATA2L, SLC22A5, SEPTIN8, ZHX3, FAM193B, NEDD9, MAP3K14, CSF1, C1QL1, THRB, ROBO3, KCNJ8, STK11, CDC42BPA, TNFRSF10A, ISL1,
CYP4B1, LILRA5, CLK4, PFKFB3, ACACB, CEACAM21, PADI2, PTPRH, ADRB2, TNFRSF10D, AKAP10, RGS16, IL2RG, NYNRIN, PITPNB, RASGRP3, PRKD2, MXRA8, PIK3CD, GSTK1, PRKG1, CYB5R3, TLR2, BIN3, ARB2A,
CILP, TPST2, TNFRSF25, P3H2, CA2, CXCL3, TBX6, COL4A5, CCL2, TNFRSF1A, ROM1, RAB40B, MSR1, ZNF423, IL18BP, CLIP2, CTAGE1, HIVEP3, PPBP, DHRS3, PGR, ANGPTL7, LRCH3, PTTG1IP, MITF,
HGF, ADH1C, ISG20, PSG4, ALOX15, ZNF274, TBC1D2, NAA60, MVB12B, PHACTR4, SUN2, TLR5, EMP1, COL4A6, LILRA4, HTR1F, ITGA8, NR2F1, DGKD, CXCL1, GREM1, USP12, CEBPB, CAPN2, SPATA1,
ABCB9, MRPL34, ENTREP1, PRELP, HP, FLT1, MEPE, GAS1, KANSL1L, DUSP1, PDE8A, DNAJA1, TGFBR3, TNS3, ARHGAP45, HLX, CEACAM1, SLCO4A1, SCAMP2, LONRF3, RAB31, PLN, DCHS1, PMP2, ITGA7,
NFKBIA, SGK1, BANK1, EHD2, MICA, NFIL3, GNG5, KDR, GFRA1, XAF1, ID4, MAN1A1, S100A8, MCAM, ETS1, SLC66A2, LTBP2, EPB41L4A, RAB27A, PNISR, THRA, MOBP, S100A10, NCOA1, TRAK2,
FOXF2, BIN2, HYAL2, C7, CXCL2, RNPEPL1, IQGAP2, RAB40A, EFHD1, MSN, ANXA2P2, CD33, ICAM4, ACTA2, TPSAB1, LDB3, KIR2DS5, KLF9, SALL1, NXN, TNP1, DLC1, GBP1, CGB8, ANXA13,
ARRB1, CGB2, CDKN1C, PRKD3, ELF4, PDGFRB, USP33, DENND2B, SPTBN1, DOK1, CEACAM5, N4BP2L2, BHLHE41, LAMA2, LILRA2, SLC30A4, ESR1, ASAP3, RUNX3, MIER2, EFS, ERCC5, CSRP2, ARHGEF10L, CFHR1,
TMEM140, MYLK, FXYD3, HSD3B2, MS4A6E, HMOX1, FAT4, TBXA2R, CFH, RPS6KA5, CTAGE9, RBPMS, WDTC1, A2M, PCDH9, STON1-GTF2A1L, FAM53B, SLC9B2, DOCK5, TCF7L2, ST3GAL4, CYTH4, REV3L, RRAS, COL4A3,
SYF2, TSPAN14, PLA2G1B, SOWAHC, RRAGC, DDR2, SELENBP1, P2RX1, S100A6, ZBTB16, FBLN1, MICB, PLA2G3, TTC28, MTMR10, SULT1A4, RETN, CD163, KCNJ2, DENND5A, SCARF1, NDRG2, NEDD4, TMEM47, CEACAM6,
ARHGEF1, DHRS4, DPF3, KCNMA1, KTN1, CASP1, DNALI1, KLRC4-KLRK1, MAP3K8, SP110, LILRA6, LPIN2, CAMLG, LMCD1, BMX, COLEC12, GPR183, PTPRC, CYTH1, RANBP2, ITGA1, HSD3B1, NOP53, DOK2, EIF3F,
PER1, KLRB1, LILRA1, CASP5, CHST11, RGS9, ABCA8, DNAJC1, CTDSP2, OSGIN1, KLHL29, MGAT1, ABLIM1, FOXO4, KIR2DL5B, BNIP2, RGS19, MIA2, ST3GAL1, CD37, PTPRZ1, PLP1, SECISBP2, DEFB1, CD96,
CD4, CDA, TACR1, FLNC, PLPP3, NEIL1, RASSF2, ADIPOR2, SSTR3, KLHL21, CPVL, HECA, ELAVL3, ZFP36, MUC6, KLRK1, SERTAD2, OLFML2A, CYP3A43, NT5C, MED13L, ALOX15B, TOR4A, ENTPD1, ZCCHC24,
KLRD1, GPRIN2, FXYD5, ACKR3, VEGFD, STAT5A, TRAF3IP3, PLCL1, EMID1, BMP4, IL10RB, NHEJ1, GIMAP5, ACSM5, TAF1C, PAPSS2, PRDM16, ZNF160, DOT1L, TAS2R1, PRODH, PRDM12, PPP1R3C, AOC3, C3AR1,
ZCCHC14, SLC7A7, UBTD1, CDKN1A, HIF3A, CPED1, MLC1, ACP5, VIM, CLDN18, BCL3, SGCA, LYL1, HSPB1, CAV1, ABCC6, MXI1, CTDSP1, EIF4EBP2, KIR3DL3, SELENOP, ATP1B2, STARD13, SIRPA, RAMP3,
TSSC4, ITGAL, UPB1, OSBPL11, TUBB2B, TESK2, PSG3, DNM2, TSC22D3, CDH22, LCK, PPP2R5C, KLF4, LMOD1, TINAGL1, PDE4DIP, RAPGEF3, SULT1B1, AFF1, TCF7L1, ST6GALNAC2, RASL12, DAAM2, COL4A4, BACH2,
KIF13B, PHF1, PIEZO2, ARHGEF15, GADD45B, RORA, PLEK, CLDN11, LIMK2, USP53, GIMAP6, ALDH9A1, MAN2C1, PIP4K2A, BTK, LRRC32, RHBG, AQP4, PHF3, GNRH1, SHC1, MAF, EHBP1L1, MRAS, CTAGE4,
PSG1, ZFYVE26, TEAD4, FOXN3, PLSCR4, FGF2, GNG5B, AIM2, MAOB, CD180, DST, GRN, CLEC1A, SLC13A4, HNRNPH3, PIK3C2B, SPON1, TRAF3IP2, CEP350, HEG1, C6, HNF1B, TBC1D1, PZP, TOB2,
ARHGEF18, SASH1, OTUD7B, DUSP9, IL10RA, ACBD4, DOK3, DDAH2, MLXIP, ANK3, ADGRL4, CST3, CLU, LIMS2, KIR2DS4, PLIN2, FZD8, FSTL3, FBXL7, RAP1A, LRCH4, ZEB2, SECISBP2L, RFX2, DYNC1LI2,
LCP1, LTA, CSF3R, BRWD1, CTRL, SMTN, FOLR3, SULT1A3, KCNJ15, MINK1, CD40, MSX1, ABCC3, SLC29A3, RAMP2, TMEM43, ACVRL1, SFTPB, APBB1IP, SRP19, DENND1C, HYI, ELF1, GDPD3, B4GALT1,
FER, HAS2, NFASC, BATF3, RABGAP1, ANGPT1, IL15RA, CA1, TECPR2, ECHDC2, S100A9, BCL2, IGSF1, DYRK4, S1PR1, XPNPEP2, DUSP7, MYOT, STEAP4, ITK, RHOQ, APOL4, SULT1A2, SP100, SETD3,
TMBIM1, PNRC1, SEMA3B, APLP1, GNAQ, TPCN1, EHBP1, PARP12, SLC38A3, CAT, UBA7, TASOR, KDM4C, FRYL, WSCD1, FLNA, TMEM176B, MCF2L, CTAGE8, CD300A, CALML4, MKNK1, CAVIN2, TIE1, ADH1A,
FTH1, KIR2DL1, FGR, CRYL1, MAOA, SLC4A4, KIRREL1, GAB2, RHOG, FRAT1, TUBB6, SLC35D2, KIF1C, CCR1, SHB, GNG11, HSPA2, PLA2G2A, LIFR, CYP3A5, FBXW4, DNAJB2, UNC5B, SYNE3, CRYBG3,
PRKAB2, VASP, KIR2DL4, GRAMD1C, ADGRE1, PAIP2B, ABHD6, IST1, GYPC, NACC2, MTMR11, WNT2, RAB3IL1, EMCN, MAML1, MAP7D3, MYBL1, GPR4, PAQR5, BAG3, LHFPL2, MYH11, CEBPD, KIAA0040, FOXO1,
ARAP1, CRYBG2, SLC6A12, KIR2DP1, PALM, IL11RA, MYO1C, RBM26, CTSS, ACOX2, HIGD1B, FMO5, TMEM94, KIR2DS1, PSD, MAN2B1, VCAM1, APOBEC3B, CSNK2A2, SLC31A2, PSG8, PCK1, HSPB6, SEMA6A, B3GNT3,
N4BP1, ADAP2, RGP1, EPOR, NUDT9, MRC2, RND2, PDZD2, MGAM, GAK, MCC, CIDEB, GATA3, SKI, TLE4, NXPH3, FAM171A1, IL33, NFKB1, ACADS, ABCA6, ADGRF5, IGFBP4, PARD3, KCNMB4,
PAMR1, HAPLN2, LPP, RASSF1, SOX10, PLSCR1, ITIH5, ETV3, CTAGE15, MAGI2, KLKB1, CALHM2, NIBAN1, CTDSPL, PLCG2, ADM, EIF3K, STAB1, MS4A6A, IL22RA1, SLCO2B1, TNFRSF10B, ICAM2, PTN, GNG12,
TEX15, CPEB3, EPS8, FMOD, SPAG9, ROBO4, MAPK3, MYD88, LILRB2, CALCOCO2, TTYH1, SEC14L1, MYBPH, VSIG4, KBTBD11, SIDT2, CREB5, MECOM, P2RY6, THEMIS2, PSG6, SLC47A2, SLC25A20, ADAMTS1, TXNIP,
TAL1, KIR2DL5A, CD302, LILRB1, CD22, SNAP23, MARCHF3, CPM, RXRA, HSPB2, OMD, MID1, IL33R, ABI3BP, G0S2, TOMM7, PLA2G10, MMRN1, ZNF516, FLRT3, PCSK5, EPHA2, NFE2, IFITM2, VPS13C,
CYTIP, PCSK7, MYL9, GPT, PHF11, CRYAB, SNX6, FNBP1, TENT5A, ANXA2, EXPH5, PRMT2, STX2, SLA, SMG6, NPC1, LILRA3, PLEKHO2, PDCD1LG2, NAALADL1, ABCA1, NES, MFNG, TEX14, MANBA,
CTAGE6, NME8, TAX1BP3, MYOC, ARHGAP5, RAB40AL, ARHGEF2, APOBEC3F, ID3, LITAF, CDH5, MARCHF8, UBE2I, GBP3, TLE2, TGFB1I1, NEO1, PLVAP, CREBBP, FZD1, GIMAP4, ANO2, NEK1, VWF, AKR1C3,
KANK2, SNRNP35, PIGR, RREB1, APOBEC3D, CDH19, SLC43A3, GJA4, HEY2, CASP4, NUPR1, AXL, CLCA4, SERPINA5, CLIC5, FRAS1, MAPK7, SLC14A1, GPM6B, VEZF1, PSTPIP1, C1QA, PURA, CD84, CCL21,
DHRS4L1, NID1, APOL2, CRIM1, JADE1, ANKRD1, ADH1B, PLCD1, TMEM164, KIR3DP1, IFITM3, CGB1, KIR3DL2, TMEM80, SERPING1, HPR, ELK3, CASQ2, ZSWIM8, ANG, TRIM52, CYTL1, MYO1F, TNFRSF10C, CSF1R,
ALPK1, MTF1, KCNN3, DGKG, DCN, SGF29, PRKCA, CDC14A, ACADVL, GFPT2, TPSB2, MCOLN3, GAB4, KLHL2, CD226, LMO2, EMP3, PAPPA2, GDNF, CHRNA3, PXDC1, THSD4, MINDY1, STAC, SLCO2A1,
PDGFA, BRPF1, PARVA, EPHX1, NAIP, APOBEC3G, WWTR1, MAP3K3, SYNGR1, ADAMTSL4, AQP1, LIMA1, STARD8, TAGLN, FMO2, SLC44A1, PRG4, LDLRAP1, NTRK2, QKI, PSG7, SPSB3, NECAP2, ARHGEF40, FGFR1,
MEIS2, CYP1A2, NCAM1, SMAD4, ECM2, LAT2, ARID5A, IRAK3, CGB3, CPT1A, GZMH, ADRB1, CFHR2, KANK3, CYBRD1, VPS37B, TRIM38, CYP27A1, MCL1, PDK4, S100A4, PHLDB1, ACSF2, COBL, SYNM,
DHRS4L2, ALAS2, GNB3, SLC6A16, STOM, NGFR, NCOR1, AAK1, LRRFIP2, HOXA2, UCP3

Study: PMC3930576
